Organism: Homo sapiens
Source: Harmonizome dataset GeneSigDB Published Gene Signatures
Set type: PubMedID
Association: gene-PubMedID associations by PubMedID of publication reporting gene signature
Measurement: association by data aggregation

Genes (1157):
HES1, TBC1D16, GPM6B, ATL3, ETV6, DUSP5, FBXO25, PPFIBP1, ZNF678, CNOT4, FNBP1, IFT22, SEL1L3, CLIC4, MIAT, SOX11, LIMCH1, TMEM178A, TMEM135, TRAK1, HNMT, TMEM41B, DAGLB, ZNF721, ZIC2,
USP25, SLC16A9, TLCD3A, PDK1, FZD10, LPAR3, GATA3, UFM1, TSHZ1, UST, CLDN6, CTAGE8, BMF, ZNF395, AGL, STON2, ZNF560, BHLHE40, LINC00862, SLC1A6, BMP4, FNIP2, DDX3X, ADGRA2, SH3D19,
ABRAXAS1, EOMES, CAVIN4, SHANK2, FAM53B, GHR, DACT1, PYCR2, MT1X, ELF4, PTBP3, NR6A1, RORA, ITPK1, AKAP7, SLC4A7, BLNK, TIAM1, DCUN1D4, PTPRG, SKIL, NXPE3, GLS2, PAPPA, NUP43,
KIAA1549, RBM26, ABHD12, C5orf22, PMAIP1, USP47, CHST6, DLG5, ZEB2, CCP110, FEM1C, PIK3R3, AHNAK, CCDC6, EIF4B, EIF4EBP2, PRPF6, PCNX2, SPTBN1, OLFM1, ROR1, ARHGEF7, FZD7, AP1AR, PGAP1,
FHL1, CIRBP, RHOT1, LRRC8A, LPIN1, TRPM7, KANSL1, SMPDL3B, LHFPL4, CUL3, TASOR2, CPT1A, TBL1XR1, CDH6, GSAP, MYO5B, CYB5A, SMAD2, C1orf94, MAP2, ZNF703, LYRM7, PEG10, RUNX1T1, ZNF655,
POLD4, NRK, BBX, PLCH1, SULT1A4, ADAMTSL4, CHD4, CDK6, BRI3, MME, COL6A2, BCOR, MITF, SLC35F6, ATXN2, ABCB8, MIER3, IRF9, DDX3Y, GLI2, LINC00323, SRPX2, KLF3, SERPIND1, PRRG1,
ACVR1B, STAT1, CHN2, TNFSF15, SCARB1, RIC8B, PIK3C2A, RBPJ, MYO10, SERTM1, ADCYAP1R1, SCML1, SP8, ZNF704, TDRP, HTR1D, RAB14, CYP26A1, TMEM150C, BUB3, HOXA5, RGS17, CANX, PCM1, ZSCAN2,
SLC2A3, ZNF775, ELP4, YKT6, IL4R, DENND4C, SLC47A1, FLNB, AHCTF1, SHISA3, FMNL2, PANX1, ACTR2, RET, RIPOR3, HIVEP3, PDGFC, SMAD9, SETX, SH3BGRL2, FBN1, KLHDC7A, EMILIN2, TRIB2, ZNF317,
RNF207, ARNT, CD44, COL4A1, ZFP36L2, RBM33, WDR86, MTAP, H2BC12, FAR1, FKBP5, KMT2C, RBFOX3, SESN2, TM7SF3, NRP1, IMPG1, TSR1, CITED2, SEPTIN2, TMOD3, ELL2, IFI16, MMRN2, APBB2,
ABCG2, SERPINB9, NFATC3, PPIA, NCAM1, MT1H, TM6SF1, CLDN2, SLC37A1, ALDH1B1, ATOSA, CUX1, TNRC6A, IL6ST, GATA6, WSB1, EGFR, EFNB2, SUSD3, TPD52, METRN, FBLN1, FNDC3B, ZNF90, TAF15,
PLXNA2, MYH10, USP42, ANKRD6, RARRES2, SNORA70, ACOX1, MEIS1, BTG2, SPINT1, LRRN2, AFF3, MPP2, CYRIA, DLC1, TECPR1, SDHAF4, FERMT1, C18orf54, TMEM88, VAT1L, GLT1D1, RPP25, ELF3, CDX2,
TMEM158, REL, PLIN2, FBXW11, PLXND1, ZMAT3, SYTL2, TMEM266, H2BC9, ZSCAN10, TPRA1, ERI1, HIPK2, WFIKKN1, BLVRA, AGPS, DSC2, DIRAS3, RGMB, NBEAL1, CDC42EP3, TNRC18, RBMS1, VENTX, AKAP13,
PALLD, TACC2, DDX25, RYR3, KCNN4, CLIP1, AHCYL1, FABP7, KLHL4, CHRNA5, SLC66A3, KLF4, LCA5, NUCKS1, SNAP23, MCHR1, SOX4, SNX9, ASPM, STRA6, SIPA1L1, HUNK, KIF3A, IGFBP6, GMFB,
HTATSF1, PRKCH, FLNC, AP3D1, TRA2B, LIMD1, BCL11A, ABTB3, SKAP2, ARHGAP8, SEPTIN8, ZDHHC8BP, ATP5F1E, M6PR, VASP, DPPA3, FCF1, B3GNT7, NPPB, GALNT12, DAPK1, TBC1D1, MIR22HG, ACSL4, SLC1A1,
DHRS3, CLEC4D, MAPK14, NAALAD2, HEATR1, SEPTIN11, C14orf132, SLC44A1, ZNF697, CCNE2, IFIT5, HOTAIRM1, P3H2, ZFAND3, ATP6V0A4, MAN1C1, BAG4, AZIN1, DRAXIN, TOB1, TOX3, ATF2, URGCP, SLC15A2, SNRNP40,
RBP1, COA1, ZNF823, BRINP1, SPOP, RGS4, SOCS3, NRIP1, SLC39A6, AGRN, TENT5B, UBE2W, FOXP1, SIPA1L2, RPS27L, ETS1, OPRK1, KLHL18, DYNC1I1, GPRC5A, RWDD2B, ANKRD10, OLIG2, TFRC, ZNF470,
SNAPC1, RAB3B, B4GALT1, ZNF343, CALD1, FAM20A, ZDHHC17, KCNJ4, RTN3, PLEKHA5, CNPY3, EIF2S3, LTBP3, RAB8B, MIR9-2, DHX32, KLF7, WNT5A, SNTB2, ARID5A, NFIA, BCKDHB, RIMKLB, PLCG2, PRSS23,
RERE, VPS37B, WBP1L, PLEKHA6, AMMECR1, NHS, LPAR4, KAT2B, ID4, MMP15, GDAP1, GABRE, SH3YL1, PPP1R1A, CEP70, TFAP2C, KLHDC10, RNF38, MAL2, CDS2, TMEM33, GKAP1, CBX2, ADORA2B, STON1,
PNMA6A, HLA-DPB2, CNTNAP2, PRUNE2, UGCG, FOLR1, FOXO6, ZNF608, SMC1A, SMAD6, HYCC2, PPP2R1B, RSBN1, SEPTIN7, RFX3, LEFTY2, TERF1, SLIT2, ABCA1, PHKA1, GALR2, SIPA1, TMEM38B, MSMO1, DPYSL3,
SPRED2, SLC29A1, NASP, MIB1, FNBP1L, EPHB3, CELSR2, DAB1, NR2C1, B4GALT6, SLC22A23, ANOS1, MAP1B, GNA13, VAT1, CNR1, TAGLN, AP1S2, ORAI2, CCDC85C, INTS10, BMAL2, ETFDH, MAML3, PSPC1,
ITGB8, ST3GAL1, GRK5, TPGS2, ZBED6, OLMALINC, PGAM5, SEPTIN3, SULF1, IFITM1, NAV2, TMEM131L, CD200, ANGEL2, MAGI2, EDN1, PLAG1, FLRT2, FEM1B, SLC13A3, PAQR3, HCN4, FIGN, CA11, CST1,
RARA, GALNT6, PHC1, BCL6, RABGAP1L, HSD17B12, BACE1, RNF152, LARS1, IWS1, EML4, KCNG3, CARNMT1, TSPYL2, SLC5A3, NMU, CCDC13, FGD4, CIART, SULT1A2, ZNF785, DNAAF4, JADE1, ANP32A, TMT1A,
SAMHD1, ZNF398, NOCT, JMJD1C, TIMP3, PALM2AKAP2, NEFH, ADAMTS1, MERTK, SLC35F2, POSTN, ENPP1, ATRX, ATP8B1, STYX, CRYBG1, GOLGA8B, MT1E, SEMA6D, EIF4G3, ESYT3, EXD2, GPC6, TBX3, WNK1,
LRRC23, ZNF614, MED13L, TMEM63A, RBM20, DLEU2, BCAT1, ZNF101, EHMT1, TOX, LHX6, PHF20L1, SPEN, RTL5, CNTNAP3B, CHRM3, HOXA1, NHSL1, SOX3, PIAS1, CDKN1B, ANKMY2, SF1, MAML2, FNIP1,
ENO3, PRXL2A, SH3PXD2A, PLAGL1, DCBLD2, GAS7, FAM13A, TRAPPC14, THBS1, ITCH, RPUSD4, KHDC4, ZMYM2, ERBB2, PRRC2C, TNFRSF25, AP3B1, GREM2, SECISBP2L, CCKBR, GM2A, VAPB, MT1F, CEP41, NUDT4,
EEA1, RTN4, DDIT4, NR1D2, TCF7, KMT5A, TXLNG, JUP, KDR, MYRFL, GADD45G, ABHD6, EPHA2, AHCYL2, RTTN, DPP6, RASD1, ZNF607, STOX2, SEZ6L, NES, COTL1, PCDH17, ARFIP1, PLK4,
BAALC, KDM5A, PARP8, ZFHX3, TRIM14, AQP11, LAMC2, ITPR2, SLC39A14, SDE2, RAB18, MIDEAS, PPM1D, MTSS1, MED31, KIFAP3, FAM107B, BEND7, ZXDC, FAM110B, SMG7, SNORD50B, DDX42, HMOX1, CAPN15,
SERTAD2, PEX5, ASXL2, ZFP64, WSCD1, TCHP, UBE3B, EXT1, UHMK1, GTF2I, SPACA6, ENC1, MYCT1, NDRG2, KMT2E, SLC25A15, CLK1, STK17A, PPP2R3A, POLK, TNFRSF8, ADA, KCNG1, IL10RB, CASTOR3P,
OR2A9P, XPO7, FUS, TNS3, PDLIM7, MAP3K12, MID1, RPRM, HSP90B1, FADS1, SULT1A1, PDE4DIP, FNDC5, GABPA, XKR6, RBAK, TGIF1, MSX2, ERRFI1, TSPAN18, TENT2, TAF3, MAPKAPK2, GTSE1, ACVR2B,
MCOLN3, INO80D, PPP6R3, TRH, TSHZ3, RFX7, DCLK1, STRAP, REEP6, TBC1D5, PRSS1, TCF7L1, RARB, G3BP1, SLC7A5, MIR21, ZNF638, CSMD2, CCDC88A, CPEB4, NAPEPLD, LONRF3, CAMK2N1, COL9A3, ZNF503-AS2,
NRXN3, SKIDA1, RHOC, ELOVL6, KCNT2, DBNDD1, ZBTB46, BAMBI, CCDC141, PATZ1, YTHDC1, TAGLN3, VEPH1, CENPN, AMER2, GPLD1, ACOX2, SUPT16H, NEURL2, PEAR1, FXYD6, BMPR2, CRKL, KLF8, TTC13,
EPHA1, PRTG, EPHB6, AMIGO2, PTPRF, TNC, KLRG2, THY1, MOB1A, RAB38, SNORA44, BLTP2, SFRP2, NAIP, DUSP6, RFPL1S, KLHL29, AK4P3, B3GALT5, GALNT14, RTKN, UNKL, DDX39B, CTDSPL, TENM4,
GNB4, WNT3, MED18, MIR1182, PALS1, VSNL1, CYP1A1, NUAK1, FAM124B, PGPEP1, MOB3B, FZD5, TTC39C, CDC42SE2, ASB8, PCDH19, DPYSL4, PRODH, FOXO4, NR3C1, CRLS1, EPPK1, GREB1L, MRPS6, CTSB,
HIGD1A, SPARCL1, MECOM, ARGLU1, ISOC2, GCNT2, MYC, CLDN10, UTF1, MIR135A2, OAZ2, IL1RAP, TMEM59L, LRP10, KANSL3, PLXNB1, GABBR1, HSD17B11, POLH, CAMK2N2, JCAD, SLC16A10, FGF2, NEAT1, LSM14B,
SAMD4A, VIM, HOXD3, ZNF75D, WDR44, KAT7, LMBR1, PEX13, ARG2, CHSY1, DHX9, METTL16, DIDO1, MAPK12, ZKSCAN7, FRS2, MALAT1, JAG1, APOBEC3G, SMAD3, HPCAL1, SCFD2, FOXJ3, BBS4, STK4,
POLR3G, DLX2, LRRK1, AK4, EPB41, DUSP10, FGD5, ZCCHC7, GPD2, SSBP1, TLE1, TP53, GABRB2, TP53TG1, CA2, TEAD1, GFPT2, SGCE, BCLAF1, ZBTB3, FTX, ERCC4, TPP2, OSTM1, JAM3,
SMG1, RBM47, CA8, HK2, TENT5A, HNRNPH1, SNORA74A, RPRD1A, FBXO45, CRABP2, SKIC3, LRFN4, TP53BP1, HESX1, ZNF660, SLC11A2, CASD1, RAPGEF5, AHSP, PCED1B, ZNF669, PDGFB, SOX13, C1orf115, HOMER3,
TFPI, PREX2, LMCD1, CCDC90B, ARHGAP29, THSD7A, PTBP2, MEIOC, CDK2, DSP, SORBS1, IMPACT, NLGN4X, SHD, TPM4, DEPTOR, ARV1, CXCL14, MBNL1, TESMIN, PIK3C2B, RAPH1, HOXA3, TYRO3, BACH2,
NUP133, LMO3, TAOK1, NR2F6, SMAD5, HDAC9, PGGT1B, NCOA3, ID3, ZNF208, VDR, FAM171B, RASSF8, SHISA2, RCAN3, PLP1, G3BP2, HPS3, REC8, FEZ1, WIPF1, IPO8, MRS2, SHFL, PBX1,
GLS, GNAS, PTPRZ1, RUNX3, RBM25, PREX1, GNG2, FAM161A, OTUD7B, JADE3, RHBDF2, LRRC4, INA, SYNJ1, H2BC7, IGF1R, CTHRC1, HAS3, WDFY1, ATXN7L3B, TMEM200B, PKP2, HSPB8, SLC43A3, SNORA16A,
TOX2, PLEKHB1, MATR3, CSNK2A1, GAD1, SLC25A13, ANXA11, CBLN1, WNT5B, DISP1, CTNNA1, PLPP4, SOCS2, MYH2, DDX17, HPGD, HSPA4, KLHL5, PDLIM1, NOL4L, PDZD4, MLXIP, UBE2QL1, LDAF1, IAH1,
GTF2A1L, GRB14, SMYD2, HAS2, MINDY2, NBPF20, HECTD1, TFAP2A, MDM2, ENTREP1, TNKS2, ENPP2, TMEM132B, TXNIP, C6orf141, PAXBP1, PDGFRA, CDK17, AAK1, PRICKLE1, PDE10A, CRIPTO3, RBM15, PRDM14, NEMP1,
BOK, CNKSR2, ZFR, RMST, CADM3, PPM1H, CCDC18, ISYNA1, LRAT, GULP1, FOS, LPP, TMPRSS2, SH3BP4, ASRGL1, KLF13, KAZN, FBXL7, ZNF3, UBA6, GNG4, SRPK1, CHMP1B, FRAT2, STT3B,
ITGA6, C21orf91, ZNF488, JUN, YAF2, SOX21-AS1, THADA, IER5L, ESCO1, DUSP9, CDC42, USP3, U2AF1, RND1, KCTD7, PLEKHA2, PTGR3, YARS1, HTR3A, HNRNPU, TUT7, SEMA3A, SPIN3, RIN2, TMEM200A,
ATOH8, MIMS2, UBE2D3, SPATA17, CFAP95, MCTP1, ITIH5, BACH1, FAM169A, LFNG, ACSM1, CORO6, KMT2A, INCENP, LEMD1, ARID2, MEIS2, PMP22, KIF1A, C2CD2, KCNN2, PLEKHG4B, NCOA2, TCERG1L, CSNK1G2,
B3GNT5, MRAS, MIR367, MDK, ACTR5, SLC10A3, ERBB3, TRPS1, ACSL3, LITAF, ZMIZ1, PHLDB2, NIPBL, CRLF1, GJC1, KNL1, LYPD1, SMIM43, CACNA2D1, DACT3, RSRP1, PHACTR2, DLX5, COL22A1, PAFAH1B1,
SGCG, ACKR3, COL6A1, MYLIP, MOCS3, EPB41L2, IRX2

Gene list: 17880687-TableS1
Study: PMID:17880687
Link: http://genesigdb.org/genesigdb/signaturedetail.jsp?signatureId=17880687-TableS1
